# CNOT3

Organism: Homo sapiens
Source: miEAA, NPInter mature

microRNAs (23):
hsa-miR-1193, hsa-miR-1238-3p, hsa-miR-1250-5p, hsa-miR-1251-5p, hsa-miR-136-3p, hsa-miR-149-3p, hsa-miR-182-3p, hsa-miR-183-3p, hsa-miR-185-3p, hsa-miR-186-3p, hsa-miR-1909-3p, hsa-miR-299-3p, hsa-miR-3184-3p, hsa-miR-3198, hsa-miR-338-3p, hsa-miR-423-5p, hsa-miR-4309, hsa-miR-4321, hsa-miR-455-3p, hsa-miR-616-3p, hsa-miR-652-3p, hsa-miR-718, hsa-miR-874-3p
